Gene set: Arthritis, Psoriatic
Species: Homo sapiens
Database: Enrichr library PhenGenI Association 2021
Set type: genes mapped to variants associated with a trait
Resource: https://www.ncbi.nlm.nih.gov/gap/phegeni

Genes (32):
- ADRA1B (adrenoceptor alpha 1B)
- C1orf141 (chromosome 1 open reading frame 141)
- CTF2P (cardiotrophin 2, pseudogene)
- CTNNA3 (catenin alpha 3)
- DEFA6 (defensin alpha 6)
- DEFB1 (defensin beta 1)
- FBXL19-AS1 (FBXL19 antisense RNA 1)
- HCG27 (HLA complex group 27)
- HLA-B (major histocompatibility complex, class I, B)
- HLA-C (major histocompatibility complex, class I, C)
- HLA-S (major histocompatibility complex, class I, S (pseudogene))
- HLA-X (major histocompatibility complex, class I, X (pseudogene))
- INSL6 (insulin like 6)
- LINC01149 (long independently transcribed non-coding RNA 1149)
- LOC101929072
- LOC285626
- MICA (MHC class I polypeptide-related sequence A)
- NFKBIZ (NFKB inhibitor zeta)
- NOS2 (nitric oxide synthase 2)
- PSORS1C1 (psoriasis susceptibility 1 candidate 1)
- PSORS1C3 (psoriasis susceptibility 1 candidate 3)
- REL (REL proto-oncogene, NF-kB subunit)
- REL-DT (REL divergent transcript)
- RNU4ATAC2P (RNA, U4atac small nuclear 2, pseudogene)
- RPL3P2 (ribosomal protein L3 pseudogene 2)
- STAT2 (signal transducer and activator of transcription 2)
- TNIP1 (TNFAIP3 interacting protein 1)
- TRAF3IP2 (TRAF3 interacting protein 2)
- TRAF3IP2-AS1 (TRAF3IP2 antisense RNA 1)
- TYK2 (tyrosine kinase 2)
- WASF5P (WASP family member 5, pseudogene)
- ZPLD1 (zona pellucida like domain containing 1)
